Set: anatomical line
Species: Danio rerio
Database: FishEnrichr library Anatomy GeneRIF
Set type: genes linked to the term through PubMed papers that mention both

Genes (66):
- gdf6a (growth differentiation factor 6a)
- yap1 (Yes1 associated transcriptional regulator)
- nr2e1 (nuclear receptor subfamily 2, group E, member 1)
- gnrh3 (gonadotropin-releasing hormone 3)
- gbx2 (gastrulation brain homeobox 2)
- fzd3a (frizzled class receptor 3a)
- sfrp5 (secreted frizzled-related protein 5)
- lgr6 (leucine rich repeat containing G protein-coupled receptor 6)
- adcyap1b (adenylate cyclase activating polypeptide 1b)
- notch1a (notch receptor 1a)
- lmo2 (LIM domain only 2 (rhombotin-like 1))
- foxo3a (forkhead box O3A)
- wnt3 (wingless-type MMTV integration site family, member 3)
- sox4a (SRY-box transcription factor 4a)
- shha (sonic hedgehog signaling molecule a)
- rnf152 (ring finger protein 152)
- fez1 (fasciculation and elongation protein zeta 1 (zygin I))
- 114379
- ptpro (protein tyrosine phosphatase receptor type O)
- otx2a (orthodenticle homeobox 2a)
- slit2 (slit homolog 2 (Drosophila))
- wwtr1 (WW domain containing transcription regulator 1)
- neurog1 (neurogenin 1)
- pbx4 (pre-B-cell leukemia transcription factor 4)
- pax6a (paired box 6a)
- ihhb (Indian hedgehog signaling molecule b)
- irx1b (iroquois homeobox 1b)
- pax2a (paired box 2a)
- her11 (hairy-related 11)
- ihha (Indian hedgehog signaling molecule a)
- sfrp1a (secreted frizzled-related protein 1a)
- spry1 (sprouty homolog 1, antagonist of FGF signaling (Drosophila))
- zic2a (zic family member 2 (odd-paired homolog, Drosophila), a)
- nr2e3 (nuclear receptor subfamily 2, group E, member 3)
- fgf20a (fibroblast growth factor 20a)
- sox11a (SRY-box transcription factor 11a)
- plxnb2a.1 (plexin b2a, tandem duplicate 1)
- gsk3ba (glycogen synthase kinase 3 beta, genome duplicate a)
- cyp26b1 (cytochrome P450 family 26 subfamily B member 1)
- ebf2 (EBF transcription factor 2)
- plxnb2b (plexin b2b)
- gli1 (GLI family zinc finger 1)
- sox21a (SRY-box transcription factor 21a)
- foxg1a (forkhead box G1a)
- adcyap1a (adenylate cyclase activating polypeptide 1a)
- bcl6aa (BCL6 transcription repressor aa)
- pbx2 (pre-B-cell leukemia homeobox 2)
- tshz1 (teashirt zinc finger homeobox 1)
- irx7 (iroquois homeobox 7)
- smo (smoothened, frizzled class receptor)
- brd2a (bromodomain containing 2a)
- gli2b (GLI family zinc finger 2b)
- mir9-7 (microRNA 9-7)
- gnrh2 (gonadotropin releasing hormone 2)
- foxp2 (forkhead box P2)
- gbx1 (gastrulation brain homeobox 1)
- scgn (secretagogin, EF-hand calcium binding protein)
- irx1a (iroquois homeobox 1a)
- lef1 (lymphoid enhancer binding factor 1)
- anln (anillin, actin binding protein)
- lgr4 (leucine rich repeat containing G protein-coupled receptor 4)
- fzd7b (frizzled class receptor 7b)
- otx2b (orthodenticle homeobox 2b)
- wnt8a (wingless-type MMTV integration site family, member 8a)
- pomk (protein O-mannose kinase)
- her5 (hairy-related 5)
